Disease: Increased waist to hip ratio
Species: Homo sapiens
Database: DisGeNET, all sources
UMLS: C4703554
Class: Finding

Score 0.1 to 0.3 (11):
ADRB2 ADRB3 AGRP ENPP1 POMC PPARG UCP3 NR0B2 CARTPT SDC3 GHRL
